positive regulation of muscle cell apoptotic process
Rattus norvegicus, Gene Ontology annotations

Any process that increases the rate or frequency of muscle cell apoptotic process, a form of programmed cell death induced by external or internal signals that trigger the activity of proteolytic caspases whose actions dismantle a muscle cell and result in its death.

Identifier: GO:0010661
Parent terms: is a regulation of muscle cell apoptotic process; is a positive regulation of apoptotic process
Regulates: positively regulates muscle cell apoptotic process
Child terms with annotated genes: positive regulation of striated muscle cell apoptotic process (37); positive regulation of smooth muscle cell apoptotic process (23)
Aspect: biological process
Evidence codes: IMP mutant phenotype

Genes annotated directly (1):
- Grk2 (G protein-coupled receptor kinase 2): involved in, IMP PMID:26631573

Further genes annotated to more specific terms (58):
- Mir15b (microRNA 15b)
- Casp12 (caspase 12)
- Mir320a (microRNA 320a)
- Igfbp3 (insulin-like growth factor binding protein 3)
- Mir1 (microRNA 1)
- Pten (phosphatase and tensin homolog)
- Cdkn2a (cyclin-dependent kinase inhibitor 2A)
- Camk2a (calcium/calmodulin-dependent protein kinase II alpha)
- Cxcr2 (C-X-C motif chemokine receptor 2)
- Adrb2 (adrenoceptor beta 2)
- Mir1a-1 (microRNA 1a-1)
- Atf4 (activating transcription factor 4)
- Tigar (TP53 induced glycolysis regulatory phosphatase)
- Il12a (interleukin 12A)
- E2f3 (E2F transcription factor 3)
- Grp (gastrin releasing peptide)
- Adrb1 (adrenoceptor beta 1)
- Agt (angiotensinogen)
- Sod2 (superoxide dismutase 2)
- Capn2 (calpain 2)
- Mfn2 (mitofusin 2)
- Tp53 (tumor protein p53)
- Pdcd4 (programmed cell death 4)
- Mir24-1 (microRNA 24-1)
- Ptpn1 (protein tyrosine phosphatase, non-receptor type 1)
- H19 (H19 imprinted maternally expressed transcript)
- Adcy10 (adenylate cyclase 10)
- Pou4f2 (POU class 4 homeobox 2)
- Hmgcr (3-hydroxy-3-methylglutaryl-CoA reductase)
- Foxo1 (forkhead box O1)
- Gata6 (GATA binding protein 6)
- Fbxo32 (F-box protein 32)
- Bnip3 (BCL2 interacting protein 3)
- Tlr2 (toll-like receptor 2)
- Il12b (interleukin 12B)
- Pparg (peroxisome proliferator-activated receptor gamma)
- Mir24-2 (microRNA 24-2)
- Camk2d (calcium/calmodulin-dependent protein kinase II delta)
- Mapk8 (mitogen-activated protein kinase 8)
- Mir195 (microRNA 195)
- Zfas1 (ZNFX1 antisense RNA 1)
- Capn1 (calpain 1)
- Mir140 (microRNA 140)
- Rbm10 (RNA binding motif protein 10)
- Mir28 (microRNA 28)
- Fndc1 (fibronectin type III domain containing 1)
- Mir125a (microRNA 125a)
- Smad4 (SMAD family member 4)
- Atp2a2 (ATPase sarcoplasmic/endoplasmic reticulum Ca2+ transporting 2)
- Mir16-2 (microRNA 16-2)
- Eif5a (eukaryotic translation initiation factor 5A)
- Mff (mitochondrial fission factor)
- Ifng (interferon gamma)
- Bag1 (BAG cochaperone 1)
- Stub1 (STIP1 homology and U-box containing protein 1)
- Mir34a (microRNA 34a)
- Ltk (leukocyte receptor tyrosine kinase)
- Map3k5 (mitogen-activated protein kinase kinase kinase 5)
